Set: PMC7710136 F9
Species: Homo sapiens
Database: Enrichr library PFOCR Pathways 2023
Study: PMC7710136
Set type: genes read from a pathway figure of a published paper
Resource: https://pfocr.wikipathways.org/

Genes (14):
CDC42, CYCS, ESRRA, FOXO3, HDAC4, IFNG, ILK, MAP4K4, MEF2C, PPARA, RICTOR, SIRT1, TFAM, TNF
